# CUZD1

Organism: Homo sapiens
Source: miEAA, miRTarBase mature

microRNAs (3):
- hsa-miR-215-5p
- hsa-miR-503-5p
- hsa-miR-192-5p
